Organism: Homo sapiens
Source: miEAA, NPInter mature

microRNAs (28):
hsa-miR-1178-3p, hsa-miR-1237-3p, hsa-miR-1293, hsa-miR-136-3p, hsa-miR-148a-3p, hsa-miR-148b-3p, hsa-miR-152-3p, hsa-miR-1909-3p, hsa-miR-206, hsa-miR-223-3p, hsa-miR-3150a-3p, hsa-miR-3199, hsa-miR-3201, hsa-miR-378a-3p, hsa-miR-378b, hsa-miR-378c, hsa-miR-378d, hsa-miR-378e, hsa-miR-378f, hsa-miR-378h, hsa-miR-378i, hsa-miR-422a, hsa-miR-4277, hsa-miR-608, hsa-miR-629-3p,
hsa-miR-642a-5p, hsa-miR-648, hsa-miR-876-3p

microRNA set: GOLT1A
